Increased Basophil Cell Number MP:0002606
Mus musculus, Enrichr library MGI Mammalian Phenotype Level 4 2024

Set type: genes associated with a phenotype
Resource: http://www.informatics.jax.org/

Genes (85):
- Aars2 (alanyl-tRNA synthetase 2, mitochondrial)
- Abcb4 (ATP-binding cassette, sub-family B member 4)
- Ace (angiotensin I converting enzyme)
- Acsm1 (acyl-CoA synthetase medium-chain family member 1)
- Agtrap (angiotensin II, type I receptor-associated protein)
- Ahcy (S-adenosylhomocysteine hydrolase)
- Alg1 (ALG1 chitobiosyldiphosphodolichol beta-mannosyltransferase)
- Alox15 (arachidonate 15-lipoxygenase)
- Apof (apolipoprotein F)
- Art1 (ADP-ribosyltransferase 1)
- Ash1l (ASH1 like histone lysine methyltransferase)
- Bcar3 (breast cancer anti-estrogen resistance 3)
- Boc (BOC cell adhesion associated, oncogene regulated)
- Bok (BCL2-related ovarian killer)
- Cd1d1 (CD1d1 antigen)
- Chrna5 (cholinergic receptor, nicotinic, alpha polypeptide 5)
- Cib2 (calcium and integrin binding family member 2)
- Cilk1 (ciliogenesis associated kinase 1)
- Cimip2b (ciliary microtubule inner protein 2B)
- Clcnka (chloride channel, voltage-sensitive Ka)
- Cldn9 (claudin 9)
- Clstn1 (calsyntenin 1)
- Col17a1 (collagen, type XVII, alpha 1)
- Ctu2 (cytosolic thiouridylase subunit 2)
- Cxcl13 (C-X-C motif chemokine ligand 13)
- EDDM3A
- Emc4 (ER membrane protein complex subunit 4)
- Enpp3 (ectonucleotide pyrophosphatase/phosphodiesterase 3)
- Fancl (Fanconi anemia, complementation group L)
- Fbxl19 (F-box and leucine-rich repeat protein 19)
- Fbxo9 (F-box protein 9)
- Fbxw2 (F-box and WD-40 domain protein 2)
- Fbxw8 (F-box and WD-40 domain protein 8)
- Fkbp5 (FK506 binding protein 5)
- Gp9 (glycoprotein 9 platelet)
- Gprc5c (G protein-coupled receptor, family C, group 5, member C)
- Has1 (hyaluronan synthase 1)
- Hddc2 (HD domain containing 2)
- Hectd1 (HECT domain E3 ubiquitin protein ligase 1)
- Herc6 (hect domain and RLD 6)
- Hirip3 (HIRA interacting protein 3)
- Hivep1 (human immunodeficiency virus type I enhancer binding protein 1)
- Hnrnpd (heterogeneous nuclear ribonucleoprotein D)
- Hook3 (hook microtubule tethering protein 3)
- Ifi44 (interferon-induced protein 44)
- Ikzf1 (IKAROS family zinc finger 1)
- Itgb2 (integrin beta 2)
- Kcnj9 (potassium inwardly-rectifying channel, subfamily J, member 9)
- Kcnk13 (potassium channel, subfamily K, member 13)
- Kdm1a (lysine (K)-specific demethylase 1A)
- Klk4 (kallikrein related-peptidase 4 (prostase, enamel matrix, prostate))
- Kras (Kras proto-oncogene, GTPase)
- Lama4 (laminin, alpha 4)
- Ldb3 (LIM domain binding 3)
- Limd1 (LIM domains containing 1)
- Lpin3 (lipin 3)
- Lsm14a (LSM14A mRNA processing body assembly factor)
- Lyn (Lyn proto-oncogene, Src family tyrosine kinase)
- Mki67 (antigen identified by monoclonal antibody Ki 67)
- Nexmif (neurite extension and migration factor)
- Nherf1 (NHERF family PDZ scaffold protein 1)
- Nos3 (nitric oxide synthase 3, endothelial cell)
- Nsg1 (neuron specific gene family member 1)
- Ntrk1 (neurotrophic tyrosine kinase, receptor, type 1)
- Opn3 (opsin 3)
- Otud6b (OTU domain containing 6B)
- Parp12 (poly (ADP-ribose) polymerase family, member 12)
- Pfkfb2 (6-phosphofructo-2-kinase/fructose-2,6-biphosphatase 2)
- Phldb2 (pleckstrin homology like domain, family B, member 2)
- Ramp1 (receptor (calcitonin) activity modifying protein 1)
- Ric8b (RIC8 guanine nucleotide exchange factor B)
- Sirt1 (sirtuin 1)
- Rft1 (RFT1 homolog)
- Slc7a5 (solute carrier family 7 (cationic amino acid transporter, y+ system), member 5)
- Smoc1 (SPARC related modular calcium binding 1)
- Speg (SPEG complex locus)
- Spink2 (serine peptidase inhibitor, Kazal type 2)
- Stat1 (signal transducer and activator of transcription 1)
- STRA6LP
- Tnfrsf1a (tumor necrosis factor receptor superfamily, member 1a)
- Tnip1 (TNFAIP3 interacting protein 1)
- Tor1b (torsin family 1, member B)
- Tra2a (transformer 2 alpha)
- Usp16 (ubiquitin specific peptidase 16)
- Zfp503 (zinc finger protein 503)
